Organism: Homo sapiens
Source: miEAA, miRPathDB GO Biological process mature

microRNAs (1):
hsa-miR-148b-3p

microRNA set: glycosphingolipid metabolic process
